MCAM
Homo sapiens, miEAA, miRTarBase mature

microRNAs (34):
- hsa-miR-124-3p
- hsa-miR-5007-3p
- hsa-miR-6499-3p
- hsa-miR-340-5p
- hsa-miR-190a-3p
- hsa-miR-410-3p
- hsa-miR-5698
- hsa-miR-4430
- hsa-miR-192-5p
- hsa-miR-5590-3p
- hsa-miR-1277-5p
- hsa-miR-1-3p
- hsa-miR-155-5p
- hsa-miR-4294
- hsa-miR-329-3p
- hsa-miR-573
- hsa-miR-5011-5p
- hsa-miR-6501-5p
- hsa-miR-4423-5p
- hsa-miR-5580-3p
- hsa-miR-3652
- hsa-miR-215-5p
- hsa-miR-3135b
- hsa-miR-744-3p
- hsa-miR-891a-3p
- hsa-miR-1238-3p
- hsa-miR-142-5p
- hsa-miR-122-5p
- hsa-miR-670-3p
- hsa-miR-504-3p
- hsa-miR-143-5p
- hsa-miR-5693
- hsa-miR-335-3p
- hsa-miR-564
